# ABRAXAS1

Organism: Homo sapiens
Source: miEAA, miRTarBase mature

microRNAs (15):
- hsa-miR-1271-3p
- hsa-miR-1304-3p
- hsa-miR-3116
- hsa-miR-3663-5p
- hsa-miR-3934-5p
- hsa-miR-4252
- hsa-miR-550a-3-5p
- hsa-miR-550a-5p
- hsa-miR-550b-2-5p
- hsa-miR-552-3p
- hsa-miR-661
- hsa-miR-6807-5p
- hsa-miR-6843-3p
- hsa-miR-6848-3p
- hsa-miR-6889-3p
